Organism: Rattus norvegicus
Source: Rat Genome Database disease ontology annotations
Evidence codes: ISO sequence orthology

Genes annotated directly (1):
- Tefm (transcription elongation factor, mitochondrial): ISO from OMIM

Disease: combined oxidative phosphorylation deficiency 58
A combined oxidative phosphorylation deficiency characterized by a wide range of clinical presentations including neonatal lactic acidosis, epileptic encephalopathy, developmental delay and impaired intellectual development with nonspecific changes on brain MRI, or mitochondrial myopathy with a treatable neuromuscular transmission defect and that has material basis in homozygous or compound heterozygous mutation in the TEFM gene on chromosome 17q11.2.
Identifier: DOID:0061399
Synonyms: COXPD58
Parent terms: is a autosomal recessive disease; is a combined oxidative phosphorylation deficiency
